intramolecular transferase activity
Homo sapiens, Gene Ontology annotations

Catalysis of the transfer of a functional group from one position to another within a single molecule.

Identifier: GO:0016866
Synonyms: mutase activity
Parent terms: is a isomerase activity
Child terms with annotated genes: methylmalonyl-CoA mutase activity (1); pseudouridine synthase activity (13); intramolecular phosphotransferase activity (11); intramolecular aminotransferase activity (1); oxidosqualene cyclase activity (1); intramolecular hydroxytransferase activity (3)
Aspect: molecular function
Evidence codes: IEA electronic annotation

Genes annotated directly (2):
- LSS (lanosterol synthase): enables, IEA
- MMUT (methylmalonyl-CoA mutase): enables, IEA

Further genes annotated to more specific terms (28):
- CYP2J2 (cytochrome P450 family 2 subfamily J member 2)
- PUS1 (pseudouridine synthase 1)
- RPUSD2 (RNA pseudouridine synthase domain containing 2)
- PGM3 (phosphoglucomutase 3)
- RPUSD1 (RNA pseudouridine synthase domain containing 1)
- TRUB1 (TruB pseudouridine synthase family member 1)
- PMM2 (phosphomannomutase 2)
- PGAM4 (phosphoglycerate mutase family member 4)
- TRUB2 (TruB pseudouridine synthase family member 2)
- PGM1 (phosphoglucomutase 1)
- PGM2 (phosphoglucomutase 2)
- PGM2L1 (phosphoglucomutase 2 like 1)
- PUS7 (pseudouridine synthase 7)
- PGM5 (phosphoglucomutase 5)
- RPUSD4 (RNA pseudouridine synthase D4)
- ALOX15 (arachidonate 15-lipoxygenase)
- PUS10 (pseudouridine synthase 10)
- PUS3 (pseudouridine synthase 3)
- TMEM86B (transmembrane protein 86B)
- PGAM1 (phosphoglycerate mutase 1)
- DKC1 (dyskerin pseudouridine synthase 1)
- BPGM (bisphosphoglycerate mutase)
- PGAM2 (phosphoglycerate mutase 2)
- PUS7L (pseudouridine synthase 7 like)
- PUSL1 (pseudouridine synthase like 1)
- ALOXE3 (arachidonate epidermal lipoxygenase 3)
- RPUSD3 (RNA pseudouridine synthase D3)
- PMM1 (phosphomannomutase 1)
